Factor: SETD1A (SET domain containing 1A, histone lysine methyltransferase)
Organism: Homo sapiens
Source: GTRD 20.06
Method: at least one ChIP-seq meta-cluster of the factor in the promoter, -1000 to +100 bp from the transcription start site

Bound genes (1627):
MICOS13, DCAKD, LMNB2, PPP3CB, CYP46A1, ARL8B, HEMGN, NDUFC1, ARPC4, HSPA9, COQ7, MRPL36, PRPF40A, SNX1, PRPF40B, RERE, MRPS30-DT, KLHL18, LOC105372295, CD101-AS1, STAMBP, TRIM35, KMT5B, VPS13B, PDAP1,
SMYD3, AL732314.6, LONP1, DERL2, ECSIT, AP5M1, NMNAT1, AL035701.1, ARPC4-TTLL3, COMMD1, AC022098.4, ZNF384, EMC7, DAXX, AURKA, DNAAF19, ANKRA2, RPL7L1, MRPL49, LRRC40, MRPS30, DLG2, CEP162, TRMT6, CCAR2,
SAR1B, ZNF226, SNORA73A, RAB21, SRRD, C19orf47, TUFM, TMEM38A, UBC, CDKAL1, ANAPC5, WDR76, MAPKBP1, RNASEH1, ZSWIM8, SURF1, SNORD55, IDH3B, ZNF518A, LTO1, ENSG00000264066, AC079305.3, INTS2, POLR2J4, MRFAP1,
GOLGA3, NLGN2, ENSG00000133961, ENSG00000230310, CA1, ADPRS, MRPL16, METTL9, KMT2A, ERCC5, SPAG4, CDK5, SUPT7L, ENSG00000267334, ZNF585A, TMEM183A, MDH1, OXNAD1, VPS33A, TRIM62, CCDC97, RNF167, HDGFL2, SNRPF-DT, SP7,
ZNF668, LRRC28, CLHC1, SYS1-DBNDD2, DUS2, AP1G1, DDX1, USP30, HCFC2, ITFG2, SCAF1, SH3BP5L, TEPSIN, GPR137, ZNF225-AS1, GPBP1L1, NUCKS1, RALGAPA1, HS2ST1, TMEM198B, TIAL1, YPEL4, KPNA5, TSN, PEAK1,
CSTF3, CTNNBL1, HASPIN, POLDIP2, RTTN, AC004771.4, ZNF414, VPS4B, ZFX-AS1, LMNB1, AK2, C1D, LINC01089, ANKZF1, LETMD1, SNHG29, SLC71A1, MED6, LRPPRC, ENSG00000231304, SSU72, AC134043.2, DDA1, MRPL28, FARS2,
GAR1-DT, DDRGK1, SVIL-AS1, NAA15, HPS5, GGA1, ERP44, AC090527.3, ZNF324B, IZUMO1, STK40, RFXANK, COA6, INO80, MIR1302-3, CAST, TMEM87A, CCAR1, VEZF1, OBI1, SNRPD3, ZNF586, ZNHIT1, HEATR1, ZNF267,
KLHL7, WARS2, SSBP1, SLX4IP, ENSG00000267416, ENSG00000272693, SBF2-AS1, GTF2IRD1P1, BOD1L1, ESF1, ENSG00000271040, MAPK14, TBCB, ISY1-RAB43, CERT1, TMED2, PSMC3, KRT8P12, ANKHD1-DT, MAP4K2, DNM2, VPS37A, TOMM22, PHF14, S100A4,
LMNB1-DT, TMEM245, ZNF790, ZW10, MIR4512, ZNF524, RPL30, WDR83, EIF3F, TAMM41, MTIF3, SETDB1, EPS8, ENSG00000256500, XRCC4, ZNF341-AS1, LINC00656, SLC39A7, MRPL58, BBS9, RCE1, SNORA13, LARS1, SDF2L1, RBM42,
SLC18B1, ENSG00000277108, ENSG00000256950, SH2B1, NAPG, ARMH4, NOC2L, CISH, LAMTOR5-AS1, ZNF718, MAP3K11, BUD23, ERVK3-1, HADHA, GPAM, ZSWIM3, STX18-AS1, LBHD1, IMPACT, PSKH1, FANCD2, RIOK2, C12orf43, IKZF4, DZANK1,
HMGXB4, PEX26, HACD3, USP16, MRPS35, COA6-AS1, ABRAXAS2, MAPKAPK5-AS1, COPS4, CRACD, ZFP36L1, SEPTIN7-DT, KRR1, SNAPC2, COPS8, SMPD4, MED24, SEC23B, AC093503.1, NUDCD1, DARS1, RPS10, RBM27-POU4F3, SBNO1-AS1, ENSG00000269590,
LAS1L, ENSG00000280233, SEPTIN7P2, MPPE1, ANKRD17, RBBP5, RBM12B-DT, HEXIM1, ENSG00000256028, ENSG00000163156, TRIP11, PIP4K2B, ARHGAP19, PPP3CB-AS1, COPS7A, PBRM1, PPP1R12C, EIF2S3, ALKBH1, FCF1, ENSG00000272994, TMUB2, PNO1, TMC5-AS1, TXNL1,
IMP4, ALG9, SLC25A44, GLT8D2, ATXN1L, SLC35B1, EEF1E1, RPS13, PKNOX1, CXXC1, STX18, PRDM10-DT, ABT1, INO80B-WBP1, DRC4, ITGAE, ENSG00000255508, DSN1, COX7A2, CYB5B, AP001269.4, PATL1-DT, TOX4, CFAP418, MFAP3,
KAT8, ENSG00000258465, KIAA2013, ENSG00000257303, DYNLT2, IPPK, QRSL1, SSB, TMEM242, KATNA1, AC092117.1, DLGAP4, FRG1-DT, UTP3, CDK5RAP1, DHRS1, AC242426.3, ITK, DOHH, ZNF596, ACTR10, TNPO1, AL034428.1, LANCL2, MED15,
PPIL1, RAB27A, NUCB1, PPP5D1P, IGHMBP2, RPL22L1, TMEM230, LOC105274304, NUBP1, IKBKG, ENSG00000198948, POLR3F, CPD, MYBL1, RSRC2, SKA3, SP2, MICU1, ERMARD, HNRNPF, RAD52, ANKRD40, AC007881.3, MRPL51, RPS12,
LRIG1, ENSG00000276784, MRPL35, MED23, AHSP, PITHD1, POLR2L, DCTN6-DT, SLC35A5, CCDC12, CCT4, XRCC5, UBR2, AC005342.1, TBC1D31, CDK1, AKT2, IRAK4, FDPS, SMAD6, LYRM1, YARS1, SENP3, REXO1, ATG13,
SPAG9, ZNF507, MED31, RNU7-27P, HMBS, EED, AL353708.1, ENSG00000272888, FBXW7, LAMTOR5, PATL1, ZNF501, GBA1, TRMT5, SSR1, PEX14, AC211476.2, STAG3L5P, DNAJC30, E2F3, WDPCP, TOE1, NDUFAF1, UBAP2, MED27,
MKLN1-AS, RTF1, AMBRA1, ENSG00000264772, ANGEL2, ATP6V0D1-DT, METTL3, PMS2P3, EXOSC5, PSMD7, NOLC1, ARHGAP1, ATF7-NPFF, PSMB5, ENSG00000064489, HAX1, DNAJB11, RABAC1, SLIRP, VIRMA, STRADB, DNAJA2, ESYT1, ENSG00000273432, ENSG00000223635,
ALG10B, EXOSC8, ENSG00000258311, FASTKD4, VPS50, ENSG00000257800, PIN4, VPS52, CDC23, DPH1, ATP5F1A, RNF141, POLR3A, ZFYVE1, PARS2, ENSG00000224032, LARP4, SNHG3, MT-TF, GAR1, SLC7A1, SLC4A2, POM121, POLR1G, DGKA,
LYRM4, ARL6IP5, POLK, MAD2L1BP, TSLIG3B, TOM1L2, LOC105370532, PIGB, ENSG00000254860, NAGPA-AS1, MIR638, FEM1A, RBM26, COX16, TRMT44, TMEM41B, OPA1, MRTFA, TSPAN4, ALG12, AL109811.4, WDR89, ZDHHC12, GCN1, DCLRE1A,
ENSG00000260170, TXNRD2, MRPS28, SUSD6, NCBP2AS2, EMG1-1, ACOX3, ZNF302, NUP93-DT, KLC4, RBM8A, ZNF565, TMEM237, SLC4A1AP, MRPL21, PEX11B, TM2D1, TARDBP, ZNF83, SCAF4, UTP11, ZNF839, SIRT2, RPL37, RPL27,
FAM114A2, SF3A3, MPDU1, SLC25A32, ENSG00000220804, ENSG00000261431, TIMM9, RAMAC, ECD, PSMD3, NDUFS4, WDR43, CCDC107, LACTB, E2F2, PPP1R8, RNF213-AS1, AL080276.2, ZNF564, TSFM, EID3, ESPL1, SLC15A4, RN7SL75P, AL691403.2,
STARD7, MAPKAPK3, KLHDC10, ENSG00000273345, TOR1A, VPS35L, ZBTB43, UQCRH, WDR70, SUV39H1, DPCD, CCDC174, CENPBD1P, DCTN6, AMDHD2, ST13, GNRHR2, NCDN, AP3B1, ATP5PF, GID8, DPP9, MTO1, DNAI4, TCHP,
UNC50, ZCCHC7, KIF16B, NUP54, MASTL, CNOT1, SF3B3, SUPV3L1, RANBP6, TAF1A-AS1, DCUN1D3, CYB5R4, NUP133, SPPL2A, C11orf58, KDM5A, TSLIG2, SLC25A3, ZNF689, SF3B6, RMP24, MIR4453HG, ALG10, TTF2, AC009133.4,
PYM1, ZFPL1, WDR87, NDUFS7, WDR37, TMED10, BAD, KIAA0586, NDUFAB1, CHLSN, ENSG00000279901, TMEM41A, POLR2M, ODR4, SFSWAP, VCPKMT, IRF9, NUP93, ENSG00000228274, ENSG00000279257, ENSG00000270316, C2orf42, DHODH, KLHDC3, YTHDF2,
DDB2, SLC25A53, THUMPD1, PIGK, RPL17, MRPS31P5, PAXBP1, DNAAF10, MSL2, TEX30, GAS5, SSU72-AS1, ENSG00000196826, NUP43, AC015795.1, SMC2, DNM1L, ARL2BP, ENSG00000214347, TOMM6, MAPKAPK5, RPL3, ENSG00000277602, PLRG1, TRIM56,
MKLN1, YTHDC1, FRG1, CCRL2, ANKMY1, RNF220, AC092944.1, KYAT1, PAN2, SEPTIN7, TPR, CIDECP1, RPS15, ENSG00000256377, INO80B, SNORD15A, AAR2, POLR2I, ENSG00000279422, HAVCR2, RAP2A, EFCAB7, TLN2, SMIM14-DT, SPHK2,
ZFAT, SUCLG1, SNRPA, CES2, FASTKD1, MRPL39, GEMIN5, UBE3B, TIMM22, HDAC6, CLCN5, PNN, TCEANC2, R3HCC1, ENPP3, LRRC8A, CIRSR, RABEP2, DAP3, MRPS10, NAV2, ZGRF1, ENDOV, CAP1, SRP72,
MRPS16, TNPO2, BCKDHA, USF3, NUBPL, SUPT5H, HDAC1, ATP13A4, PRKRIP1, GNL3, RPL41, NUP155, ATAD3A, DNAL1, EVI5L, YY1AP1, DUS3L, RMC1, PI4KB, KIAA0319L, CCR5AS, PLD3, PPP1R13L, PSMC4, JRK,
UBE2I, RAB2B, NRAS, COMMD3, TRMT2A, GANC, SGO1, ENSG00000258924, SMG7-AS1, THOC1, ERG28, BLOC1S6, FUZ, RPS16, PCYT1A, FASTK, HPS4, TMCC2, TIA1, DDX19A-DT, MRPL48, NDUFS2, URM1, NUDT5, ARID3B,
PPP2R3B, NOP16, MRPS33, POLR2J3-UPK3BL2, AL645939.4, CINP, NOP58, SMARCD2, COPS8-DT, ARID1A, COG5, TTLL5, SEPTIN7P13, UBE2J2, E2F4, TRIP10, TUBGCP6, ENSG00000280440, MTERF4, GOT1-DT, MTF2, POLL, ENSG00000265818, AC135050.5, CSTF3-DT,
KNL1, CCND3, LSG1, CCT8, SCRN3, ENSG00000228015, TMEM39A, DUS4L, COMMD9, SLMAP, NFKBIB, GRIPAP1, H4C8, MTCH1, HS1BP3, MCRS1, TBL1X, TMBIM4, ZNF251, BBS12, C9orf72, FANK1, TSPAN31, PMEL, RRP1B,
PUF60, UQCC3, PHIP, BANF1, STRIP1, FOXRED1, LRRC41, NUP58, SEC13, SNRPB2, ACYP1, ITGA7, AC005523.1, UTP15, CSTF1, SRCAP, ATP6V0D1, RPL18, NDUFAF5, UBXN1, SLC38A6, DIDO1, MED30, AL136141.1, PSMA3-AS1,
ATF7, ENSG00000272277, LOC122526780, ANKHD1, COQ4, RPL29, SIRT3, EMC1-AS1, COPS7B, GCA, DCP1A, NUCB1-AS1, CRYZL1, SRPRA, FBXO15, NIPA2, RNASEH1-DT, ZBTB35, TMEM14B, TFAP2A, CCDC77, CEP350, MZT2B, BTBD10, RPL27A,
NAGK, CUL9, ABHD13, ENSG00000223478, RPL26, TMEM69, AL391069.3, RSL24D1, STRAP, PHB2, DHX16, PYCR3, RLF, GCDH, TAF5, MRPS27, METTL25, U2SURP, LIX1L-AS1, C5orf34, CCT5, AC242426.2, ENSG00000236200, PUM3, HOMER2,
SPRED2, DNAJC7, DDX41, TIMM21, ZNF25, MED26, DENR, E2F6, RFT1, POLE3, TRMT1, SART3, ZNF350, PSME3, DCAF13, PSMD1, CHD8, RPS7, EFTUD2, VIRMA-DT, HEXD, CNOT2, EEF1A1P23, TECPR2, GFM2,
NECAP2, SF1, CHCHD5, LSM5, YME1L1, ZC3H10, AC068205.2, PLEKHA8, MTMR10, VMA12, BSDC1, RHOF, GART, MANBAL, SLC30A6, POLR2K, YJU2, TBCCD1, LINC00680, MUTYH, DDX50, SMIM26, NUP107, KCTD5, VCPIP1,
ENSG00000275294, CSTF2T, CLP1, PGBD4, ZNF225, TMEM59, DESI2, RPIA, RPL21, STAM-DT, CCNT2, HELZ, ENSG00000224614, CS, PUS7L, CIAO2B, LARP7, BUD13, GTF2F1, ENSG00000245112, DNAJB12, TMEM222, PPP4R3A, CIPC, SELENOF,
ENSG00000245958, SDHB, EXOSC6, SBNO1, G6PD, RPS27AP3, CWF19L1, ELAC2, AC135048.3, AASDH, ARMC1, PAXBP1-AS1, BOD1, GUCD1, CLCN3, RPLP2, DPH3, TUT1, FIZ1, INTS12, ARL6IP6, ANKRD54, IWS1, RABGGTB, ATG5,
MRPL57, MRPL22, WEE2-AS1, FAM149B1, NDUFS6, DYNC1I2, MAN2C1, RANBP1, KAT6B, SLC25A17, PARP2, MCM8, LYSMD1, SNRPG, KAT6A, KDM5C, DNLZ, STAP2, MEA1, ZNF160, CCDC18, NECAP1, MTMR9, AFG3L1P, KIAA1586,
VAMP3, PCBP2, CENPL, SZRD1, KLHL22, USP14, PTGS1, MRPS23, SLC25A37, GPS1, ETFBKMT, MAZ, AURKAIP1, ZNF724, INVS, BRWD3, GRWD1, FAM228B, SETD1A, LARS2, COG4, DCAF1, NDUFA7, ENSG00000223508, LZIC,
ENSG00000251445, RNA5SP146, MDN1, GTF2IP12, NOM1, NCOA5, MAP3K7, SNRPA1, DTD1, SCAMP1, SART1, EEFSEC, TOR1AIP1, ACBD5, PCBP1, NUDT9, GFOD1, MTOR, GFOD3P, AQR, MED18, MIR130AHG, ZFAND1, SCAMP1-AS1, COMMD3-BMI1,
ENSG00000257221, KAT5, CCDC59, ENSG00000224043, LINC02288, PSMC6, AC016027.1, POMP, ENSG00000269921, ARL5A, ALAD, CDC40, NBAS, DNAJC11, ENSG00000272645, FAM50B, TMEM256, RPL7, PCNX3, ENSG00000248668, RXRB, DEDD, MTLN, CTR9, ZNF585B,
CCT7, MORF4L1, DNAJA2-DT, S100PBP, MSANTD4, CHMP4B, DCPH1, MRPL2, SLC25A11, ITGB3BP, USP15, GGNBP2, SECISBP2, SGF29, NAGPA, ENSG00000197536, ENSG00000260475, ZBTB37, ENSG00000269038, C17orf100, LIG4, UCKL1, HIBADH, ENSG00000256861, CNOT6,
IMP3, NUDCD3, UBL3, AC051619.8, NR1H2, ZSCAN12, PHF8, ENSG00000230658, ENSG00000262587, GPR108, NSRP1, PRANCR, HADHB, RPL17-C18orf32, EXOC5, RTN4IP1, COA8, MIA3, BUD13-DT, ENSG00000227540, PDE6D, CWC27, CLPB, SLC25A26, RPN1,
PTGES2-DT, NMT1, SRSF10, BNIP2, TSPO2, ENSG00000272752, TMEM126B, VGF, EPCIP-AS1, TADA3, ENSG00000283352, SLC30A6-DT, SLC39A3, OGFOD3, CASC3, PUS3, ENSG00000249572, DRG2, ENSG00000213904, FKBP14, TPX2, DHX32, TENT5A, PLAA, C10orf95-AS1,
ATG9A, ZNF146, FAM133B, FAU, ZBTB3, ENSG00000257155, TIMM44, ARHGAP11B-DT, BCL6, NELFA, C9orf43, RPS28, ANKHD1-EIF4EBP3, GPN3, NFE2, ZNF736, FKBP3, CLPX, EWSR1, RPS3, PSMA3, ZZZ3, BORCS8, ANXA2R, GSTCD,
RBM25, ZSWIM4, SUPT16H, BORCS7, RFX5, TAF8, TGIF1, DHPS, FAM187A, KPNA6, LOC100288637, LOC100507250, HMG20A, PEX19, ENSG00000260526, TRDMT1, BRPF1, YARS2, EIF4A1, CDK13, ENPP4, FAAP100, PIGBOS1, ATP8B1-AS1, MT-RNR1,
ENSG00000279865, SLC35E1, PPIL4, MRFAP1L1, EEF1B2, GBF1, TRUB2, ATG3, KIAA1143, ZNF408, ATXN7L2, E2F8, TERF2, OTUB1, SNORD46, SREK1IP1, RUNX1T1, KIF15, ARID4A, PNPT1, U2SURP-AS1, AKAP8L, PAFAH2, RMDN1, CALM3,
DRC3, RPS8, MICB, KDM1A, RPS15A, MICU2, COQ7-DT, ALG1, PPP4R3B-DT, C19orf48P, TMEM167B-DT, NDUFC2-KCTD14, MRPS15, KIF9, HSPA13, RFNG, RECQL5, CUEDC2, RHBDD3, FAM124B, FAM234A, ENSG00000263809, ATPSCKMT, PPP2R3C, PLOD3,
AC004908.2, PCBP1-AS1, MPDU1-AS1, ENSG00000224157, BUD31, FAM32A, TYW3, ATF6-DT, ZNF598, RPL36, RTCB, PTCD2, SPTLC1, NDUFAF8, UXT, ENSG00000151327, CBFB, COX17, PIDD1, ENSG00000269514, ENSG00000263884, SNORD45C, LAMP1, RPP30, NDUFS1,
MRPL1, ZNF787, PTGES2, CHCHD2P1, VDAC2, TIPIN, ICAM5, ENSG00000159712, IST1, SNRPC, CDC123, KBTBD7, CACTIN, MIR3124, BAX, ZBTB40, ACOT8, SRFBP1, PSMD13, ZC3H13, TMEM160, UQCRC2, TMEM128, TTC23, TTC32,
SAP30BP, TCERG1, ENSG00000167774, SMIM7, FAM216A, ENSG00000258325, ENSG00000267001, MED9, SLC3A2, SNRPA1-DT, PES1, SNORD58B, WDR83OS, CAMTA1, DEPDC5, GLE1, C1orf159, ENSG00000270607, ENSG00000256591, NPW, RMND1, CDK5RAP2, MKKS, UBE2B, FAM135A,
ENSG00000259164, RPL22, LBH, NXT2, MRPL44, PPP2R5C, SNORD101, ATXN7L1, RBM28, CHCHD2, MED7, SURF2, NCBP2, SDHAF2, WASF1, DNAJC19, SPAG7, PISD, ENSG00000280426, CSNK2A1, SOX2-OT, CEP120, DCP1B, STAM, IFT74,
ZNHIT6, WDR75, SDCBP2-AS1, MPV17, FARSA, ERI1, C8orf44, TYW1, PCLAF, CPB2-AS1, ZNF510, TAFA2, RBM27, KIF18B, SNRNP27, RFX5-AS1, COG2, PAK1, AL049780.2, ABHD12, CENPM, RBSN, SRSF3, ATG7, MIS12,
ISY1, RDH10, FRG1HP, ZC2HC1C, SNRPB, NFX1, OGFOD2, IL23A, MRPL4, SNORD58A, PRORP, DDX19A, ENSG00000141979, NUDC, RAD51AP2, MCMBP, VPS13B-DT, SIPA1L3, DHX35, SNRPF, FAM162A, TRIR, GABPA, AREL1, NUDT2,
BNIP1, DDX23, AARSD1, SHKBP1, ZNF383, ACTMAP, FLAD1, PABIR1, ERGIC2, RPL24, ATR, PRCC, IFT38, PNISR, MIR6790, ENSG00000271991, NDUFA9, ZNF451, TARS1, RFX1, ANKRD17-DT, ALG5, C8orf33, LOC105379327, EIF1AD,
XPO6, NHLRC2, ELOB, ATF6, CMTR2, TMEM9B, ERCC1, PPP1R37, GOT1, VRK1, FBXO5, ARMC8, SRSF11, GTF3C3, CDC73, MCL1, TMEM167A, MAF1, ENSG00000237436, ANKRD13A, BTRC, CDKL3, SHARPIN, HEATR6, RN7SKP114,
BECN1, ENSG00000105793, ANAPC7, XPNPEP3, ENSG00000274430, HMOX1, IFIH1, BLOC1S1, CATSPERD, PDCL, LOC107984643, HARBI1, BSCL2, WARS2-AS1, CNOT7, PFDN4, NOL6, C10orf143, METTL2B, NSA2, ENSG00000234816, SMIM14, SETD1B, CDC42BPA, BAZ2A,
ENY2, SNHG31, RMRP, RPS27A, LINS1, ENSG00000224786, KIAA0753, PTK2B, SLC25A28, NDUFC2, TBL3, KARS1, RBM12B, NLK, TMBIM1, ANO10, ASB16-AS1, SYNJ1, EFCAB14, RBM26-AS1, ZMYM2, ENSG00000262481, LEMD2, ZNF646, SNAPC5,
LMBR1, FANCM, PSMD9, HLTF-AS1, POLR3D, TXNDC17, FOXJ3, MIR320A, KEL, HELB, AP1AR, MMADHC, AC114956.1, ENSG00000268790, CRYZ, EMG1, ENSG00000264920, TSR2, CDC27, PSMD11, GTF2H1, HSD11B1L, CENPU, E4F1, ENSG00000270024,
ENSG00000258790, COIL, RPS18, MLST8, RWDD1, SYS1, HSF2BP, AL590787.1, PSCA, DDX25, PHF23, ADHFE1, GMFB, CRELD2, NOP9, SBF2, TACO1, CPSF7, ENSG00000166848, ZNF219, ITSN1, TIPRL, ENSG00000269388, NUP205, UBR4,
NCAPD2, NKIRAS2, ENSG00000272556, TMEM167B, AC011498.1, SLC66A2, AL023803.3, ENSG00000237947, AL353708.3, SUPT4H1, TTBK1, AC013394.1, AC020765.2, MIX23, ARHGAP19-SLIT1, CTSB, JPX, MARCHF2, PPP4R3B, IP6K2, ZNF148, ARHGEF7, ERI2, CDC14A, SMIM13,
SMG7, CDHR3, FNBP1, ABCB9, DSTYK, CLASRP, ADD2, CDCA5, TRMT61B, BAG5, CUL2, TAF1A, HDGF, FBXL18, CBR4, TCEA1, RANGAP1, VMA22, IRAG1-AS1, CIAO2A, CREB3L4, LINC03100, COA5, ABHD16A, TPRKB,
ZNF331, TRAK2, PSMD7-DT, TMA16, PNPLA4, LTN1, SNF8, KCTD10, AKAP3, ZNF25-DT, MIR5091, ITFG2-AS1, TRIP4, NUP85, TIMM10, RSAD1, RAB5B, MIR4521, PRKAB2, ENSG00000228293, DHX30, PHB1, RPTOR, USP18, DNAJC14,
H4C3, NFXL1
